Carboxylic Acid Metabolic Process (GO:0019752)
Homo sapiens, Enrichr library GO Biological Process 2026

Set type: genes annotated to a Gene Ontology biological process
Resource: http://www.geneontology.org/

Genes (44):
AS3MT, SLC2A3, GSTO1, PON2, CYP2J2, PCCB, PTGIS, TBXAS1, CARNMT1, MIF, SIRT4, BCKDHB, PCCA, CYP4F3, HEMK2, CYP2C9, GLUD1, ST6GAL1, PON1, CYP2S1, CLSTN3, CSGALNACT1, FN3K, CYP4F22, GSTO2,
ACOT4, PCK1, ST3GAL1, SLC2A1, BCKDHA, SLC23A1, GLYAT, CYP4F2, CYP1A2, GRHPR, MTR, NIT2, PLA2G4A, DBT, AADAT, DLD, PON3, CYP4F8, SLC23A2
